Gene list: receptor localization to synapse (GO:0097120)
Species: Drosophila melanogaster
Database: FlyEnrichr library GO Biological Process GeneRIF Predicted zscore
Set type: genes predicted for the term from their co-expression with genes already linked to it

Genes (58):
- Psi (P-element somatic inhibitor)
- vari (varicose)
- emc (extra macrochaetae)
- DIP2 (DISCO Interacting Protein 2)
- robo1 (roundabout 1)
- aPKC (atypical protein kinase C)
- Nrx-IV (Neurexin IV)
- AGO1 (Argonaute-1)
- Dg (Dystroglycan)
- kug (kugelei)
- PlexB (Plexin B)
- tara (taranis)
- Nrg (Neuroglian)
- Wnt5 (Wnt oncogene analog 5)
- Inx2 (Innexin 2)
- Ptp10D (Protein tyrosine phosphatase 10D)
- Cap-H2 (Chromosome associated protein H2)
- TBPH (TAR DNA-binding protein-43 homolog)
- unc-5 (unc-5)
- 18w (18 wheeler)
- disp (dispatched)
- tkv (thickveins)
- Ada2a (transcriptional Adaptor 2a)
- bowl (brother of odd with entrails limited)
- robo2 (roundabout 2)
- EcR (Ecdysone receptor)
- Toll-7 (Toll-7)
- Fas3 (Fasciclin 3)
- N (Notch)
- Ephrin (ephrin)
- Sema2b (Semaphorin 2b)
- fra (frazzled)
- pod1 (pod1 coronin)
- esn (espinas)
- Tollo (tollo)
- ci (cubitus interruptus)
- sd (scalloped)
- Gli (Gliotactin)
- Cirl (Calcium-independent receptor for alpha-latrotoxin)
- rols (rolling pebbles)
- mew (multiple edematous wings)
- ec (echinus)
- Kdm2 (Lysine demethylase 2)
- klar (klarsicht)
- uif (uninflatable)
- Eph (Eph receptor tyrosine kinase)
- sinu (sinuous)
- sano (serrano)
- DCP2 (Decapping protein 2)
- ed (echinoid)
- Tnks (tankyrase)
- Fak (Focal adhesion kinase)
- PlexA (Plexin A)
- wnd (wallenda)
- dally (division abnormally delayed)
- ft (fat)
- dlp (dally-like)
- Src42A (Src oncogene at 42A)
